Set: Mouse 154 L2 IT ProS
Species: Mus musculus
Database: Enrichr library Allen Brain Atlas 10x scRNA 2021
Set type: marker genes of a cell type
Resource: https://portal.brain-map.org/

Up-regulated or higher (15):
Rps6ka2, Trhr, Tmem255a, Socs2, Crocc, Acvr2a, Tmem164, Trpm3, Airn, Lmo1, GM26699, Gm30382, Kctd4, Map2k6, Apaf1

Down-regulated or lower (11):
Dscam Etl4 Slc6a17 Rims2 Chrm3 Robo2 Nmt2 Aplp2 Astn2 Atf4 Cbarp
